regulation of T cell activation
Gallus gallus, Gene Ontology annotations

Any process that modulates the frequency, rate or extent of T cell activation.

Identifier: GO:0050863
Synonyms: regulation of T lymphocyte activation; regulation of T-cell activation; regulation of T-lymphocyte activation
Parent terms: is a regulation of lymphocyte activation
Regulates: regulates T cell activation
Child terms with annotated genes: regulation of T cell proliferation (48); regulation of T cell differentiation (47); regulation of alpha-beta T cell activation (36); regulation of gamma-delta T cell activation (2); negative regulation of T cell activation (41); positive regulation of T cell activation (79); regulation of T cell activation via T cell receptor contact with antigen bound to MHC molecule on antigen presenting cell (1)
Aspect: biological process
Evidence codes: IEA electronic annotation

Genes annotated directly: involved in, IEA (15):
- BG8 (BG antigen 8, MHCB region)
- HHLA2 (HHLA2 member of B7 family)
- MOG (myelin oligodendrocyte glycoprotein)
- BTNL14 (butyrophilin like 14)
- BG1 (BG antigen 1, MHCB region)
- LOC101751912
- A0A8V0YKA4
- JAK3 (Janus kinase 3)
- CRTAM (cytotoxic and regulatory T-cell molecule)
- BGV (BG antigen V-region-like, MHCB region)
- BTNL15A (butyrophilin like 15A)
- BTNL13 (butyrophilin like 13)
- PAG1 (phosphoprotein membrane anchor with glycosphingolipid microdomains 1)
- BG5 (BG antigen 5, MHCB region)
- BG3 (BG antigen 3, MHCB region)

Further genes annotated to more specific terms (119):
A0A8V0X9R3, A0A8V0XY91, A0A8V0YNK0, A0A8V0YZH6, ABL1, AMBRA1, ANXA1, ARG2, ASCL2, B2M, BCL6, BLB1, BLB2, BMP4, BRD2, CARD11, CAV1, CBL, CBLB, CD276, CD28, CD3E, CD47, CD5, CD81,
CEBPB, CSK, CTLA4, DLG5, DMA, DMB1, DMB2, DOCK8, DUSP10, DUSP3, EP300, FADD, FANCA, FBXO38, FOXJ1, FOXN1, FYN, GATA3, GLI3, GLMN, GPNMB, HSPD1, HSPH1, ICOS, IGF1,
IGF2, IGFBP2, IHH, IL12A, IL12B, IL15, IL2RA, IL6ST, IRF1, JAK2, KCNK18, KLHL22, LAG3, LAPTM5, LCK, LGALS3, LOC101748987, LOC107050724, LOXL3, MAPK8IP1, MHCY2B1, MHCY2B2, MHCY2B7, NCK1, NCKAP1L,
NFKBIZ, OPA1, P23068, PCASP1, PCK1, PIK3R6, PPP1R36, PRDM1, PRELID1, PRKAR1A, PRKCQ, PRKCZ, PTPN22, PTPRC, RAG1, RARA, RASAL3, RASGRP1, RC3H1, RC3H2, RHOH, RIPOR2, RUNX3, SCRIB, SDC4,
SHH, SOX12, TBX21, TFRC, THY1, TMEM131L, TNFRSF1B, TNFRSF21, TNFSF11, TOX, TRAF6, TYK2, UFL1, VSIR, VTCN1, YWHAG, ZBTB7B, ZC3H12A, ZMIZ1
